# Phagolysosome membrane

Organism: Homo sapiens
Source: Enrichr library Jensen COMPARTMENTS
Set type: proteins located in a subcellular compartment
Resource: http://compartments.jensenlab.org/

Genes (18):
- CASP1 (caspase 1)
- CTSG (cathepsin G)
- LAMP1 (lysosome associated membrane protein 1)
- CD63 (CD63 molecule)
- MAPT (microtubule associated protein tau)
- BPI (bactericidal permeability increasing protein)
- NLRP3 (NLR family pyrin domain containing 3)
- PLD2 (phospholipase D2)
- PYCARD (PYD and CARD domain containing)
- ITGAM (integrin subunit alpha M)
- SYTL1 (synaptotagmin like 1)
- GPR83 (G protein-coupled receptor 83)
- MEFV (MEFV innate immunity regulator, pyrin)
- CR1 (complement C3b/C4b receptor 1 (Knops blood group))
- CD1B (CD1b molecule)
- SLC11A1 (solute carrier family 11 member 1)
- PLD1 (phospholipase D1)
- RAB27A (RAB27A, member RAS oncogene family)
